Organism: Gallus gallus
Source: miEAA, miRBase Seed family mature

microRNAs (1):
- gga-miR-1388b-5p

microRNA set: AUGGGCU
